Organism: Homo sapiens
Source: Harmonizome dataset GeneRIF Biological Term Annotations
Set type: biological term
Association: gene-biological term associations from literature-supported statements describing functions of genes
Measurement: association by literature curation

Genes (12):
IL1B, HMOX1, IL12A, NANOG, PROS1, IL12B, SOX2, AMH, IL10, FGFR2, TNF, ANXA5

Set: cryopreservation
